UDP-4-amino-4-deoxy-L-arabinose:2-oxoglutarate transaminase activity
Escherichia coli K-12, Gene Ontology annotations

Catalysis of the reaction: UDP-4-amino-4-deoxy-beta-L-arabinose + 2-oxoglutarate = UDP-beta-L-threo-pentopyranos-4-ulose + L-glutamate.

Identifier: GO:0099620
Synonyms: UDP-(beta-L-threo-pentapyranosyl-4''-ulose diphosphate) aminotransferase; UDP-4-amino-4-deoxy-beta-L-arabinose:2-oxoglutarate aminotransferase; UDP-4-amino-4-deoxy-L-arabinose---oxoglutarate aminotransferase; UDP-Ara4O aminotransferase; UDP-L-Ara4N transaminase
Parent terms: is a transaminase activity
Aspect: molecular function
Evidence codes: IDA direct assay; IEA electronic annotation

Genes annotated directly (1):
- arnB (UDP-4-amino-4-deoxy-L-arabinose aminotransferase): enables, IDA PMID:12704196; IEA
